Relations of Homo sapiens TOMM70 in curated interaction databases, through Pathway Commons

TOMM70 interacts with ABCC2 (BioGRID) [PMID 22939629]; ADRB2 (BioGRID) [PMID 23798571]; AGR2 (BioGRID) [PMID 30575818]; AHNAK2 (IntAct/BioGRID) [PMID 30021884]; AIFM1 (IntAct/BioGRID) [PMID 29568061, 34079125]; AKAP1 (BioGRID) [PMID 34079125]; AMBRA1 (BioGRID) [PMID 34798798]; AOPEP (IntAct/BioGRID) [PMID 30021884]; APOO (BioGRID) [PMID 32877691]; APRT (IntAct) [PMID 36217030]; ARPC4 (IntAct) [PMID 32838362]; BAG5 (IntAct) [PMID 32353859, 32511329, 33060197]; BCL2L14 (IntAct/BioGRID) [PMID 30833792]; BIRC3 (BioGRID) [PMID 30948266]; BTF3 (BioGRID) [PMID 35271311]; CALM2 (IntAct) [PMID 32838362]; CALR (BioGRID) [PMID 31536960]; CAPZA1 (IntAct) [PMID 32838362]; CBX5 (IntAct) [PMID 36217030]; CDK7 (BioGRID) [PMID 36042349]; CFTR (IntAct) [PMID 36012204]; CHMP2A (IntAct) [PMID 32353859, 32511329, 33060197]; CHMP2B (IntAct) [PMID 36217030]; CLTA (IntAct) [PMID 36217030]; COPB2 (BioGRID) [PMID 31536960].
TOMM70 interacts with CORO1C (IntAct) [PMID 32838362]; COX14 (IntAct/BioGRID) [PMID 29568061]; COX4I1 (IntAct/BioGRID) [PMID 29568061, 34079125]; CPNE3 (BioGRID) [PMID 35271311]; CPS1 (BioGRID) [PMID 22939629]; CRABP2 (IntAct) [PMID 32728199]; CSDE1 (IntAct) [PMID 32353859, 32511329, 33060197]; DCTPP1 (IntAct) [PMID 32353859, 32511329, 33060197]; DDX27 (IntAct/BioGRID) [PMID 30021884]; DDX47 (IntAct) [PMID 36217030]; DHX9 (BioGRID) [PMID 22939629]; DIABLO (BioGRID) [PMID 32877691]; DKC1 (IntAct) [PMID 36217030]; DLD (IntAct) [PMID 32838362]; DPH5 (IntAct) [PMID 32353859, 32511329, 33060197]; DTYMK (IntAct) [PMID 36217030]; E2F4 (BioGRID) [PMID 35253629]; EEF1E1 (IntAct) [PMID 36217030]; EGFR (BioGRID) [PMID 28065597]; EGLN3 (BioGRID) [PMID 26972000]; EMC1 (BioGRID) [PMID 27342126]; EPM2A (BioGRID) [PMID 28675297]; ESR1 (IntAct/BioGRID) [PMID 31527615]; ESR2 (BioGRID) [PMID 29509190]; EYA3 (BioGRID) [PMID 28675297].
TOMM70 interacts with FBL (IntAct) [PMID 36217030]; FIS1 (BioGRID) [PMID 32877691]; FKBP5 (BioGRID) [PMID 35271311]; FLNC (IntAct) [PMID 32838362]; FOXL1 (IntAct/BioGRID) [PMID 25609649]; FTSJ3 (IntAct) [PMID 36217030]; GAR1 (IntAct) [PMID 36217030]; GATA3 (IntAct/BioGRID) [PMID 34591612]; GDI2 (BioGRID) [PMID 35271311]; H1-2 (IntAct) [PMID 36217030]; H1-3 (IntAct) [PMID 36217030]; H1-4 (IntAct) [PMID 36217030]; H2AC20 (IntAct) [PMID 36217030]; H2AC7 (IntAct) [PMID 36217030]; H2AX (IntAct) [PMID 36217030]; H2AZ2 (IntAct) [PMID 36217030]; H2BC14 (IntAct) [PMID 36217030]; H2BC26 (IntAct) [PMID 36217030]; H2BC9 (IntAct/BioGRID) [PMID 30021884]; H3-3A (IntAct) [PMID 36217030]; H3-3B (IntAct) [PMID 36217030]; H3C1 (IntAct) [PMID 36217030]; H3C10 (IntAct) [PMID 36217030]; H3C11 (IntAct) [PMID 36217030]; H3C12 (IntAct) [PMID 36217030].
TOMM70 interacts with H3C13 (IntAct) [PMID 36217030]; H3C14 (IntAct) [PMID 36217030]; H3C15 (IntAct) [PMID 36217030]; H3C2 (IntAct) [PMID 36217030]; H3C3 (IntAct) [PMID 36217030]; H3C4 (IntAct) [PMID 36217030]; H3C6 (IntAct) [PMID 36217030]; H3C7 (IntAct) [PMID 36217030]; H3C8 (IntAct) [PMID 36217030]; H4C1 (IntAct) [PMID 36217030]; H4C11 (IntAct) [PMID 36217030]; H4C12 (IntAct) [PMID 36217030]; H4C13 (IntAct) [PMID 36217030]; H4C14 (IntAct) [PMID 36217030]; H4C15 (IntAct) [PMID 36217030]; H4C16 (IntAct) [PMID 36217030]; H4C2 (IntAct) [PMID 36217030]; H4C3 (IntAct) [PMID 36217030]; H4C4 (IntAct) [PMID 36217030]; H4C5 (IntAct) [PMID 36217030]; H4C6 (IntAct) [PMID 36217030]; H4C8 (IntAct) [PMID 36217030]; H4C9 (IntAct) [PMID 36217030]; HNF4A (BIND) [PMID 14988562]; HNRNPA0 (IntAct) [PMID 36217030].
TOMM70 interacts with HNRNPH3 (IntAct) [PMID 36217030]; HNRNPM (BioGRID) [PMID 22939629]; HNRNPUL2 (IntAct) [PMID 36217030]; HSP90AA1 (IntAct/BioGRID/HPRD) [PMID 12526792, 20628368, 33990585, 35643212]; HSP90AB1 (IntAct) [PMID 34502139]; HSPA1A (IntAct/BioGRID/HPRD) [PMID 12526792, 23414517, 32687490, 33845483, 34232536]; HSPA1B (IntAct/BioGRID/HPRD) [PMID 12526792, 23414517, 32687490]; HSPA1L (IntAct) [PMID 34232536]; HSPA7 (BioGRID) [PMID 23414517, 32687490]; HSPA8 (IntAct/BioGRID/HPRD) [PMID 15644312, 32687490, 34232536]; HSPB1 (IntAct/BioGRID) [PMID 25277244]; HTRA2 (IntAct/BioGRID) [PMID 31617661]; IFIH1 (IntAct) [PMID 33913550]; IKBKG (IntAct) [PMID 33567255]; IMMP1L (IntAct/BioGRID) [PMID 31617661]; IMMP2L (IntAct/BioGRID) [PMID 31617661]; IRAK1 (BioGRID) [PMID 21903422]; IRF3 (BioGRID) [PMID 20628368]; KCTD10 (BioGRID) [PMID 31280863]; KIF14 (BioGRID) [PMID 31586073]; KIF23 (BioGRID) [PMID 31586073]; LACTB (IntAct/BioGRID) [PMID 31617661]; LAMTOR3 (BioGRID) [PMID 22939629]; LMBR1L (BioGRID) [PMID 31073040]; LRRK2 (IntAct/BioGRID) [PMID 31046837].
TOMM70 interacts with MACROH2A1 (IntAct) [PMID 36217030]; MACROH2A2 (IntAct) [PMID 36217030]; MAPT (IntAct) [PMID 35063084]; MARCHF5 (BioGRID) [PMID 32142684, 34964862]; MARCKS (IntAct) [PMID 32728199]; MARK1 (IntAct) [PMID 32353859, 32511329, 33060197]; MARK2 (IntAct) [PMID 32353859, 32511329, 33060197]; MARK3 (IntAct) [PMID 32353859, 32511329, 33060197]; MAVS (IntAct/BioGRID) [PMID 20628368, 33913550]; MCM2 (BioGRID) [PMID 25963833]; MGST3 (IntAct/BioGRID) [PMID 29568061]; MSL1 (IntAct/BioGRID) [PMID 30021884]; MTARC1 (IntAct) [PMID 33845483]; MTCH1 (BioGRID) [PMID 32877691]; MTCH2 (BioGRID) [PMID 32877691]; MYL12A (IntAct) [PMID 32838362]; MYL6 (IntAct) [PMID 32838362]; MYO6 (IntAct) [PMID 32838362]; NBAS (IntAct/BioGRID) [PMID 30021884]; NCAPD3 (IntAct) [PMID 29028794]; NHERF1 (IntAct) [PMID 32353859, 32511329, 33060197]; NIFK (IntAct) [PMID 36217030]; NOLC1 (IntAct) [PMID 36217030]; NOP58 (IntAct) [PMID 36217030]; NQO1 (IntAct) [PMID 36217030].
TOMM70 interacts with NTRK1 (BioGRID) [PMID 25921289]; OCIAD1 (BioGRID) [PMID 32877691]; OGT (BioGRID) [PMID 32994395]; OMA1 (IntAct/BioGRID) [PMID 31617661]; ONECUT1 (BIND) [PMID 14988562]; OPA1 (BioGRID) [PMID 32877691]; OPTN (BioGRID) [PMID 31723608]; OTULIN (BioGRID) [PMID 36398858]; PARL (IntAct/BioGRID) [PMID 31617661]; PELP1 (IntAct) [PMID 36217030]; PHB2 (BioGRID) [PMID 34079125]; PINK1 (BioGRID) [PMID 22280891]; PLD2 (BioGRID) [PMID 35007762]; PLGRKT (IntAct/BioGRID) [PMID 29568061]; PLPBP (BioGRID) [PMID 35831314]; PLS3 (IntAct) [PMID 32838362]; PPP1CB (IntAct) [PMID 32838362]; PPP1R15A (IntAct) [PMID 29109149]; PRKN (BioGRID) [PMID 23068103, 23503661, 24149440, 24244333, 25591737, 30629163 and 1 more]; PSMD2 (IntAct) [PMID 36217030]; PSMD3 (IntAct) [PMID 36217030]; PSMD7 (IntAct) [PMID 36217030]; PTBP1 (BioGRID) [PMID 26344197]; PTBP2 (IntAct) [PMID 32353859, 32511329, 33060197]; PTGES3 (BioGRID) [PMID 35271311].
TOMM70 interacts with PTPN1 (IntAct/BioGRID) [PMID 27880917]; PTPN5 (IntAct/BioGRID) [PMID 27880917]; PUM3 (IntAct) [PMID 36217030]; RAB1A (BioGRID) [PMID 26344197]; RAD21 (IntAct) [PMID 36217030]; RALY (IntAct) [PMID 36217030]; RAP1B (IntAct) [PMID 32728199]; RBM28 (IntAct) [PMID 36217030]; RIGI (IntAct) [PMID 33913550]; RIN3 (IntAct/BioGRID) [PMID 32552912]; RIPK4 (IntAct/BioGRID) [PMID 26972000]; RNF185 (BioGRID) [PMID 17558393]; RNF187 (IntAct) [PMID 34232536]; RPL13A (IntAct/BioGRID) [PMID 30021884]; RPL15 (IntAct) [PMID 36217030]; RPL18 (IntAct) [PMID 36217030]; RSL1D1 (IntAct) [PMID 36217030]; SCO1 (IntAct/BioGRID) [PMID 29568061]; SDHA (BioGRID) [PMID 22939629]; SF3B5 (IntAct) [PMID 36217030]; SFXN1 (IntAct/BioGRID) [PMID 22939629, 29568061, 34079125]; SFXN2 (BioGRID) [PMID 22939629]; SLC25A12 (BioGRID) [PMID 32877691]; SLC25A51 (BioGRID) [PMID 32877691]; SLC25A6 (IntAct) [PMID 34502139].
TOMM70 interacts with SLC39A11 (IntAct) [PMID 34232536]; SMARCA5 (IntAct) [PMID 36217030]; SNAPIN (IntAct/BioGRID) [PMID 23414517]; SPG11 (IntAct); SSR4 (BioGRID) [PMID 31536960]; STAU1 (BioGRID) [PMID 23125841, 30948266]; STING1 (IntAct/BioGRID) [PMID 20628368, 33913550]; TBK1 (IntAct/BioGRID) [PMID 20628368, 33913550]; TBL3 (IntAct) [PMID 36217030]; TGM2 (BioGRID) [PMID 30590033]; TIMM50 (BioGRID) [PMID 22939629]; TMOD3 (IntAct) [PMID 32838362]; TOMM20 (IntAct/BioGRID/HPRD) [PMID 15644312, 22939629, 29568061, 32142684]; TOMM22 (IntAct/BioGRID/HPRD) [PMID 15644312, 22939629, 29568061]; TOMM34 (IntAct) [PMID 36217030]; TOMM40 (BioGRID/HPRD) [PMID 15644312, 22939629, 32142684, 35271311]; TOMM7 (BioGRID) [PMID 22939629]; TRADD (BioGRID) [PMID 20628368]; TRAF6 (BioGRID) [PMID 20628368]; TRIM33 (BioGRID) [PMID 36261009]; TRIM51 (IntAct) [PMID 36217030]; TRIM67 (BioGRID) [PMID 36215168]; TTC28 (IntAct/BioGRID) [PMID 30021884]; TUBA1B (BioGRID) [PMID 35271311]; UNK (BioGRID) [PMID 25737280].
TOMM70 interacts with USP30 (BioGRID) [PMID 32142684]; UTP4 (IntAct) [PMID 36217030]; VDAC1 (HPRD) [PMID 15644312]; WDR36 (IntAct) [PMID 36217030]; WDR37 (IntAct) [PMID 28514442]; WDR43 (IntAct) [PMID 36217030]; WDR5 (BioGRID) [PMID 33022573]; YME1L1 (IntAct/BioGRID) [PMID 31617661]; ZFR (IntAct) [PMID 32728199]; ZRANB1 (BioGRID) [PMID 35944360].
TOMM70 is in a complex with TOMM20 (IntAct/CORUM) [PMID 14681455, 18331822]; TOMM22 (IntAct/CORUM) [PMID 14681455, 18331822]; TOMM40 (IntAct/CORUM) [PMID 14681455, 18331822]; TOMM5 (IntAct/CORUM) [PMID 14681455, 18331822]; TOMM6 (IntAct/CORUM) [PMID 14681455, 18331822]; TOMM7 (IntAct/CORUM) [PMID 14681455, 18331822].